regulation of postsynaptic dense core vesicle exocytosis
Homo sapiens, Gene Ontology annotations

Any process that modulates the frequency, rate or extent of postsynaptic dense core vesicle exocytosis.

Identifier: GO:0150044
Parent terms: is a regulation of dense core granule exocytosis
Regulates: regulates postsynaptic dense core vesicle exocytosis
Aspect: biological process
Evidence codes: IEA electronic annotation

Genes annotated directly (1):
- SYT4 (synaptotagmin 4): involved in, IEA
